GO term: substance K receptor activity
Species: Rattus norvegicus
Database: Gene Ontology annotations
Description: Combining with substance K, the peptide His-Lys-Thr-Asp-Ser-Phe-Val-Gly-Leu-Met, to initiate a change in cell activity.
Identifier: GO:0016497
Synonyms: neurokinin A receptor activity; neuromedin L receptor activity
Parent terms: is a tachykinin receptor activity
Aspect: molecular function
Evidence codes: IBA biological aspect of ancestor; IDA direct assay; IEA electronic annotation; ISO sequence orthology

Genes annotated directly (1):
- Tacr2 (tachykinin receptor 2): enables, IDA PMID:1662278; IBA; IEA; ISO
